Organism: Homo sapiens
Source: Enrichr library Orphanet Augmented 2021
Set type: genes associated with a disease
Resource: http://www.orphadata.org/

Genes (103):
AURKB, CCNB2, HASPIN, KIF15, TOP2A, HMMR, CKAP2, NCAPG2, CDKN3, RAD51AP1, MCM10, GINS1, SMC4, SKA3, CDC25A, SGO2, CCNB1, CEP55, ASPM, CDCA8, TRIP13, CLSPN, ZWILCH, CKAP2L, CDCA2,
GINS2, STIL, KIF18A, TTK, RAD51, CEP57, CDC25C, AURKA, ARHGAP11A, KIF20A, KIF11, SGO1, RRM1, TICRR, DTL, BIRC5, CDCA5, NDC1, EXO1, RFC4, BUB3, TROAP, DEPDC1, PRC1, CDC6,
CENPA, PLK4, CDC45, BUB1B, NCAPH, PTTG1, CHEK1, MCM4, DLGAP5, NPM1, NUSAP1, KIF2C, NCAPG, ZWINT, CENPI, MAD2L1, CENPH, ERCC6L, KIF23, ORC1, WDHD1, CDC20, TPX2, OIP5, PARPBP,
SHCBP1, CENPE, NUF2, CENPU, CDK1, FANCI, MND1, CIP2A, NDC80, RFC3, DEPDC1B, MELK, RRM2, RACGAP1, FBXO5, HJURP, PBK, KIFC1, CCNA2, KIF4A, KNL1, DSCC1, KIF14, BUB1, NEK2,
POLQ, EME1, CENPF

Gene list: Mosaic variegated aneuploidy syndrome ORPHA:1052
